abnormality of the lip
Homo sapiens, Harmonizome dataset HPO Gene-Disease Associations

An abnormality of the lip. (Human Phenotype Ontology, HP_0000159)

Link: http://compbio.charite.de/hpoweb/showterm?id=HP:0000159
Set type: phenotype
Association: gene-phenotype associations by mapping disease genes to disease phenotypes
Measurement: association by data aggregation

Genes (369):
A2ML1, ABCA12, ABCC9, ABHD5, ACSL4, ACTB, ACTG1, ACVRL1, ADAMTS2, ADAMTSL2, ADNP, ADSL, AGA, AGL, AIP, ALG1, ALOX12B, ALX3, AMER1, AMMECR1, ANKRD11, ANTXR1, AP1S2, AP3B1, ARHGAP31,
ARID1A, ARID1B, ARX, ASXL1, ATIC, ATRX, B3GALNT2, B3GALT6, B3GLCT, B3GNT1, BAZ1B, BCR, BDNF, BMP1, BRAF, C12orf57, CAMTA1, CARD9, CC2D2A, CCDC8, CCNQ, CD96, CDC6, CDH1, CDKL5,
CDT1, CHD7, CHL1, CHST14, CILK1, CITED2, CLEC7A, CLIP2, CLP1, CNTN4, COL11A1, COL3A1, COL4A1, COL7A1, COLEC11, CPLANE1, CRBN, CRKL, CRPPA, CTCF, CTNNB1, CUL4B, CUL7, CYP24A1, CYP4F22,
DDX59, DEAF1, DHODH, DIS3L2, DMPK, DOCK7, DPM2, DYNC2H1, DYNC2I1, DYNC2I2, ECM1, EDA, EDA2R, EDAR, EDARADD, EFNB1, EHMT1, ELN, ENG, EPG5, EPHX1, ERCC1, ERCC2, ERCC5, ERCC6,
ESCO2, EVC, EVC2, EXT1, EYA1, FAM111A, FAM20C, FBN1, FBXL4, FERMT1, FGD1, FGF20, FGFR1, FIG4, FKRP, FKTN, FLII, FLNB, FMR1, FNBP4, FOXC1, FOXC2, FOXG1, FRAS1, FREM2,
FUCA1, GATA1, GATA4, GATA5, GATA6, GBA1, GDF1, GJA1, GJA5, GLA, GLI2, GLI3, GNE, GNS, GPC3, GPC4, GRHL3, GRIP1, GTF2I, GTF2IRD1, HDAC4, HDAC8, HGSNAT, HLCS, HMGA2,
HOXD13, HRAS, HSPG2, HYLS1, IDS, IDUA, IFT122, IFT43, IFT80, IGF1R, IL17F, IL17RA, IL1RAPL1, INSR, IRF6, ITGA8, JAG1, JUP, KANSL1, KAT6B, KCNE5, KCNJ2, KCNJ8, KDM5C, KDM6A,
KIF11, KIF7, KIFBP, KMT2A, KMT2D, KRAS, LARGE1, LBR, LEMD3, LIG4, LIMK1, LIPN, LMBRD1, LMNA, LMX1B, MAN1B1, MAPK1, MASP1, MBD5, MBTPS2, MCOLN1, MCPH1, MECP2, MED12, MEOX1,
METTL23, MGAT2, MID1, MKS1, MMP14, MMP2, MOCS1, MOCS2, MPC1, MSX1, MSX2, MYCN, NAA10, NAGA, NALCN, NBAS, NBN, NDN, NDP, NECTIN1, NEK1, NEU1, NEXMIF, NF1, NIPAL4,
NIPBL, NKX2-5, NOG, NOTCH2, NRAS, NSDHL, OBSL1, OCRL, OFD1, OPHN1, ORC1, ORC4, ORC6, PAK3, PAX3, PAX6, PDE6D, PGAP3, PHF8, PHGDH, PIGL, PIGN, PIGO, PIGV, PITX2,
PMM2, POLR1C, POLR1D, POMGNT1, POMGNT2, POMK, POMT1, POMT2, PORCN, PQBP1, PROKR2, PSAT1, PSMB8, PTCH1, PTCH2, PTDSS1, PTPN11, PUF60, PYCR1, RAB3GAP1, RAB3GAP2, RAB40AL, RAD21, RAF1, RAI1,
RET, RFC2, RIN2, RIPK4, RIT1, RNF135, RNU4ATAC, ROR2, RPGRIP1L, RPL11, RPL15, RPL26, RPL35A, RPL5, RPS10, RPS17, RPS19, RPS24, RPS26, RPS29, RPS6KA3, RPS7, RUNX2, RXYLT1, SATB2,
SC5D, SCARF2, SEC23A, SEMA3E, SETD5, SF3B4, SH3PXD2B, SHH, SHOC2, SIX1, SIX3, SLC35A2, SLC39A4, SLC46A1, SMAD4, SMARCA2, SMARCA4, SMARCB1, SMARCE1, SMC1A, SMC3, SMOC1, SMS, SNRPN, SNX3,
SOS1, SOX11, SPECC1L, SRCAP, SRD5A3, STAT1, STK11, STRADA, SUFU, SUMO1, TBC1D24, TBCE, TBL2, TCF4, TCOF1, TCTN2, TCTN3, TFAP2A, TFAP2B, TGIF1, TGM1, TMCO1, TMEM216, TP63, TRAF3IP2,
TRAF6, TRAPPC9, TRPS1, UBE2A, UBE3B, VAX1, WDR19, WDR35, WNT3, WNT5A, WT1, YAP1, ZBTB16, ZBTB18, ZBTB20, ZC4H2, ZFPM2, ZMPSTE24, ZSWIM6
